# negative regulation of actin filament polymerization (GO:0030837)

Organism: Drosophila melanogaster
Source: FlyEnrichr library GO Biological Process 2018
Set type: genes annotated to a Gene Ontology biological process

Genes (9):
chic, twf, Kank, mwh, cpa, spoon, Cip4, ssh, RhoGAP92B
